Organism: Rattus norvegicus
Source: TISSUES (Jensen lab), knowledge channel; confidence from 1 to 5
Aspect: BrendaTissueOBO

Genes annotated directly: confidence 4, UniProtKB-RC (4):
Nup54 Nup58 Nutf2 Oprm1

Term: macrophage
Relatively long-lived phagocytic cell of mammalian tissues, derived from blood monocyte. Macrophages from different sites have distinctly different properties. Main types are peritoneal and alveolar macrophages, tissue macrophages (histiocytes), Kupffer cells of the liver, and osteoclasts. In response to foreign materials may become stimulated or activated. Macrophages play an important role in killing of some bacteria, protozoa, and tumour cells, release substances that stimulate other cells of the immune system, and are involved in antigen presentation. May further differentiate within chronic inflammatory lesions to epithelioid cells or may fuse to form foreign body giant cells or Langhans giant cells.
Identifier: BTO:0000801
Parent terms: part of immune system
